Organism: Mus musculus
Source: miEAA, miRWalk GO mature

microRNAs (6):
mmu-miR-15a-5p, mmu-miR-181a-5p, mmu-miR-30e-5p, mmu-miR-340-5p, mmu-miR-34b-5p, mmu-miR-9-5p

microRNA set: GO0060828 regulation of canonical wnt receptor signaling pathway
